# Eyelid Xanthoma

Organism: Homo sapiens
Source: Enrichr library DisGeNET
Set type: genes associated with a disease
Resource: https://www.disgenet.org

Genes (10):
LDLR, JPH3, G6PC1, APOB, HDL3, CYP27A1, APOE, SLC37A4, TTPA, ABCG8
